Organism: Drosophila melanogaster
Source: FlyEnrichr library GO Biological Process 2018
Set type: genes annotated to a Gene Ontology biological process

Genes (40):
- AIMP1 (aaRS-interacting multifunctional protein 1)
- AlaRS (Alanyl-tRNA synthetase)
- AlaRS-m (Alanyl-tRNA synthetase, mitochondrial)
- alpha-PheRS (Phenylalanyl-tRNA synthetase, alpha-subunit)
- ArgRS (Arginyl-tRNA synthetase)
- ArgRS-m (Arginyl-tRNA synthetase, mitochondrial)
- AsnRS (Asparaginyl-tRNA synthetase)
- AsnRS-m (Asparaginyl-tRNA synthetase, mitochondrial)
- AspRS (Aspartyl-tRNA synthetase)
- AspRS-m (Aspartyl-tRNA synthetase, mitochondrial)
- beta-PheRS (Phenylalanyl-tRNA synthetase, beta-subunit)
- CysRS (Cysteinyl-tRNA synthetase)
- CysRS-m (Cysteinyl-tRNA synthetase, mitochondrial)
- GatB (Glutamyl-tRNA amidotransferase, subunit B)
- GlnRS (Glutaminyl-tRNA synthetase)
- GluProRS (Glutamyl-prolyl-tRNA synthetase)
- GluRS-m (Glutamyl-tRNA synthetase, mitochondrial)
- GlyRS (Glycyl-tRNA synthetase)
- HisRS (Histidyl-tRNA synthetase)
- IleRS (Isoleucyl-tRNA synthetase)
- IleRS-m (Isoleucyl-tRNA synthetase, mitochondrial)
- LeuRS (Leucyl-tRNA synthetase)
- LeuRS-m (Leucyl-tRNA synthetase, mitochondrial)
- LysRS (Lysyl-tRNA synthetase)
- MetRS (Methionyl-tRNA synthetase)
- MetRS-m (Methionyl-tRNA synthetase, mitochondrial)
- mRpL39 (mitochondrial ribosomal protein L39)
- PheRS-m (Phenylalanyl-tRNA synthetase, mitochondrial)
- PolG2 (DNA polymerase gamma subunit 2)
- ProRS-m (Prolyl-tRNA synthetase, mitochondrial)
- SerRS (Seryl-tRNA synthetase)
- SerRS-m (Seryl-tRNA synthetase, mitochondrial)
- Slimp (Seryl-tRNA synthetase-like insect mitochondrial protein)
- ThrRS (Threonyl-tRNA synthetase)
- TrpRS (Tryptophanyl-tRNA synthetase)
- TrpRS-m (Tryptophanyl-tRNA synthetase, mitochondrial)
- TyrRS (Tyrosyl-tRNA synthetase)
- TyrRS-m (Tyrosyl-tRNA synthetase, mitochondrial)
- ValRS (Valyl-tRNA synthetase)
- ValRS-m (Valyl-tRNA synthetase, mitochondrial)

Gene list: tRNA aminoacylation for protein translation (GO:0006418)
